Transcription factor: ELF2 (E74 like ETS transcription factor 2)
Species: Homo sapiens
Database: TransmiR v3, ChIP-seq

Level 1: binding at a predicted promoter (29):
hsa-mir-10394, hsa-mir-10401, hsa-mir-106b, hsa-mir-12119, hsa-mir-12122, hsa-mir-12136, hsa-mir-1302-10, hsa-mir-23b, hsa-mir-24-1, hsa-mir-25, hsa-mir-27b, hsa-mir-2861, hsa-mir-3648-1, hsa-mir-3960, hsa-mir-4508, hsa-mir-4728, hsa-mir-4754, hsa-mir-548f-3, hsa-mir-5692c-2, hsa-mir-6081, hsa-mir-640, hsa-mir-658, hsa-mir-6724-1, hsa-mir-6724-3, hsa-mir-6846,
hsa-mir-6859-2, hsa-mir-7705, hsa-mir-7850, hsa-mir-93

Level 2: binding at a promoter supported by high-throughput data (47):
hsa-mir-1236 hsa-mir-140 hsa-mir-185 hsa-mir-2277 hsa-mir-2278 hsa-mir-2909 hsa-mir-3140 hsa-mir-3157 hsa-mir-3177 hsa-mir-320a hsa-mir-3677 hsa-mir-4295 hsa-mir-4315-1 hsa-mir-4315-2 hsa-mir-4453 hsa-mir-4485 hsa-mir-4512 hsa-mir-4644 hsa-mir-4685 hsa-mir-4723 hsa-mir-4727 hsa-mir-4730 hsa-mir-4781 hsa-mir-5009 hsa-mir-5089
hsa-mir-5091 hsa-mir-5094 hsa-mir-548l hsa-mir-586 hsa-mir-612 hsa-mir-643 hsa-mir-659 hsa-mir-6733 hsa-mir-6785 hsa-mir-6786 hsa-mir-6797 hsa-mir-6812 hsa-mir-6816 hsa-mir-6834 hsa-mir-6851 hsa-mir-6855 hsa-mir-6859-3 hsa-mir-6873 hsa-mir-7161 hsa-mir-769 hsa-mir-7851 hsa-mir-940
